# short-term memory

Organism: Homo sapiens
Source: Harmonizome dataset GO Biological Process Annotations 2015
Set type: biological process

The memory process that deals with the storage, retrieval and modification of information received a short time (up to about 30 minutes) ago. This type of memory is typically dependent on direct, transient effects of second messenger activation. (Gene Ontology, GO_0007614)

Genes (8):
- CALB1 (calbindin 1)
- COMT (catechol-O-methyltransferase)
- CUX2 (cut like homeobox 2)
- DRD4 (dopamine receptor D4)
- GRM7 (glutamate metabotropic receptor 7)
- MDK (midkine)
- RCAN2 (regulator of calcineurin 2)
- SERPINF1 (serpin family F member 1)

Link: http://amigo.geneontology.org/amigo/term/GO:0007614
